# PMC2992289__F5

Organism: Homo sapiens
Source: Harmonizome dataset PFOCR Pathway Figure Associations 2023
Set type: pathway

KLA increases mRNA expression of genes involved in sphingolipid biosynthesis (Pathway Figure Optical Character Recognition, )

Genes (9):
- ASAH2 (N-acylsphingosine amidohydrolase 2)
- CERK (ceramide kinase)
- CERS1 (ceramide synthase 1)
- CERS2 (ceramide synthase 2)
- CERS3 (ceramide synthase 3)
- CERS4 (ceramide synthase 4)
- CERS6 (ceramide synthase 6)
- SMPD2 (sphingomyelin phosphodiesterase 2)
- SPHK2 (sphingosine kinase 2)

Study: PMC2992289
Link: https://pfocr.wikipathways.org/figures/PMC2992289__F5.html
